cytoskeletal motor inhibitor activity
Saccharomyces cerevisiae S288C, Gene Ontology annotations

Binds to and stops, prevents, or reduces the activity of a motor protein.

Identifier: GO:0140661
Parent terms: is a cytoskeletal motor regulator activity; is a molecular function inhibitor activity
Aspect: molecular function
Evidence codes: IDA direct assay

Genes annotated directly (1):
- SHE1 (She1p): enables, IDA (has input DYN1) PMID:23142046
